Akodon philipmyersi: curated Gene Ontology annotations
Source: UniProt-GOA
Evidence codes: ISS sequence or structural similarity

mitochondrial inner membrane (cellular component, GO:0005743)
- MT-CYB (Cytochrome b): located in, ISS
